GO term: antigen processing and presentation of exogenous peptide antigen via MHC class Ib
Species: Gallus gallus
Database: Gene Ontology annotations
Description: The process in which an antigen-presenting cell expresses a peptide antigen of exogenous origin on its cell surface in association with an MHC class Ib protein complex. The peptide is typically a fragment of a larger exogenous protein which has been degraded within the cell. Class Ib here refers to non-classical class I molecules, such as those of the HLA-E gene family.
Identifier: GO:0002477
Synonyms: exogenous peptide antigen processing and presentation via MHC class Ib
Parent terms: is a antigen processing and presentation of peptide antigen via MHC class Ib; is a antigen processing and presentation of exogenous peptide antigen
Aspect: biological process
Evidence codes: IEA electronic annotation

Genes annotated directly (1):
- B2M (beta-2-microglobulin): involved in, IEA
